short-rib thoracic dysplasia 13 with or without polydactyly
Xenopus tropicalis, Alliance of Genome Resources disease annotations

An asphyxiating thoracic dystrophy that has material basis in homozygous mutation in the CEP120 gene on chromosome 5q23.

Identifier: DOID:0110093
Synonyms: SRTD13
Parent terms: is a asphyxiating thoracic dystrophy; is a autosomal recessive disease
Evidence codes: IEA electronic annotation

Associated genes (1):
- cep120 (centrosomal protein 120kDa): implicated via orthology, IEA based on CEP120 (Hsa)
